GOMF_TRANSFERASE_ACTIVITY_TRANSFERRING_ONE_CARBON_GROUPS
Mus musculus, MSigDB 2026.2.Mm, GO molecular function

transferase activity, transferring one-carbon groups

Exact source: GO:0016741

Members (198):
Alkbh8, Amt, Antkmt, Armt1, As3mt, Ash1l, Ash2l, Asmt, Atic, Atpsckmt, Bcdin3d, Bhmt, Bhmt2, Bud23, Cad, Camkmt, Carm1, Carnmt1, Cmtr1, Cmtr2, Comt, Comtd1, Coq3, Coq5, Dimt1,
Dnmt1, Dnmt3a, Dnmt3b, Dot1l, Dph5, Eef1akmt1, Eef1akmt2, Eef1akmt3, Eef1akmt4, Eef2kmt, Ehmt1, Ehmt2, Emg1, Etfbkmt, Ezh1, Ezh2, Fam98a, Fam98b, Fbl, Fbll1, Fbxo11, Fdxacb1, Ftcd, Ftsj1, Ftsj3,
Gamt, Gart, Gatm, Gcsh, Gnmt, Hemk1, Henmt1, Hnmt, Hpd, Icmt, Inmt, Jarid2, Kdm6b, Kmt2a, Kmt2b, Kmt2c, Kmt2d, Kmt2e, Kmt5a, Kmt5b, Kmt5c, Lcmt1, Lcmt2, Mecom, Mepce,
Mettl1, Mettl13, Mettl14, Mettl15, Mettl16, Mettl17, Mettl18, Mettl2, Mettl21a, Mettl21c, Mettl21e, Mettl22, Mettl23, Mettl3, Mettl4, Mettl5, Mettl6, Mettl8, Mettl9, Mgmt, Mrm1, Mrm2, Mrm3, Mtfmt, Mtr,
N6amt1, Ndufaf5, Ndufaf7, Nnmt, Nop2, Nsd1, Nsd2, Nsd3, Nsun2, Nsun3, Nsun4, Nsun5, Nsun6, Nsun7, Ntmt1, Ntmt2, Otc, Pcif1, Pcmt1, Pcmtd1, Pcmtd2, Pemt, Pnmt, Prdm13, Prdm16,
Prdm2, Prdm6, Prdm8, Prdm9, Prmt1, Prmt2, Prmt3, Prmt5, Prmt6, Prmt7, Prmt8, Prmt9, Rnmt, Rrp8, Samtor, Setbp1, Setd1a, Setd1b, Setd2, Setd3, Setd4, Setd5, Setd6, Setd7, Setdb1,
Setdb2, Setmar, Shmt1, Shmt2, Sirt7, Smyd1, Smyd2, Smyd3, Smyd4, Smyd5, Spout1, Suv39h1, Suv39h2, Suz12, Tarbp1, Tfb1m, Tfb2m, Tgs1, Thumpd2, Thumpd3, Tmt1a, Tmt1a3, Tmt1b, Tomt, Tpmt,
Trdmt1, Trmo, Trmt1, Trmt10a, Trmt10b, Trmt10c, Trmt11, Trmt112, Trmt12, Trmt13, Trmt1l, Trmt2a, Trmt2b, Trmt44, Trmt5, Trmt61a, Trmt9b, Trp53bp1, Tyms, Tyw3, Vcpkmt, Wdr5, Zcchc4
